ZSCAN4 (zinc finger and SCAN domain containing 4)
Homo sapiens, ChEA3 tissue library, muscle

Content: genes co-expressed with the factor in samples of this tissue

Co-expressed genes (300):
FRG2B, TRIM48, PRAMEF8, TRIM53CP, RP11-60C6.5, FAM90A28P, TRIM43B, TRIM51BP, RPL7P35, HNRNPCL2, RFPL4B, ZSCAN5DP, PRR23D1, ZSCAN5C, TRIM51, PRAMEF15, KLF18, PNP, PRR23D2, TRIM49B, RP11-321E2.13, ZNF705EP, AC073135.3, PRAMEF28P, PRAMEF20,
RP11-554D14.4, RP11-432M8.8, RP11-432M8.17, CTB-25J19.1, CCNA1, NLRP4, TRIM43, PRAMEF14, MBD3L5, FAM90A27P, RP11-60C6.8, RP11-432M8.11, RP11-432M8.2, SLC34A2, RP11-60C6.6, FRG2, RP11-432M8.13, PRAMEF36P, CTC-512J14.5, KDM4E, PRAMEF33, RP11-366M4.8, TRIM43CP, ZNF217, RFPL2,
PRAMEF26, ALYREF, TRIM51DP, KHDC1P1, PRAMEF6, NT5C1B-RDH14, PRSS58, TRIM49C, TRIM51CP, PRAMEF5, PRAMEF1, NT5C1B, RP11-735A19.2, DUXA, TRIM51HP, KHDC1L, PRAMEF12, ZNF280A, RFPL1, HNRNPCL3, MBD3L2, FRG2EP, SSU72L4, PRAMEF9, LEUTX,
RP11-321E2.6, AC004870.5, TRIM64FP, NEUROG2, TPRX1, SSU72L5, RP11-432M8.9, TRIM51G, RP11-366M4.14, TRIM53BP, RP11-56P9.11, HNRNPCL1, PRAMEF11, PRAMEF25, ZSCAN5B, ZNF705A, C1DP2, TRIM64, TRIM51FP, FAM90A25P, TPRX2, RP11-123G9.1, RP11-265D19.6, RBBP6, MBD3L3,
TRIM53AP, CTC-360J11.5, DPPA3, NXF1, PRELID3BP4, PRAMEF10, KRT19P1, ZNF296, PRAMEF13, ALPG, RP11-366M4.19, SSU72L2, SIAH1, DNTT, RP11-257K9.8, RP11-506B6.7, SNAI1P1, PRAMEF22, PRAMEF7, PRAMEF17, CTD-2325A15.3, TRIM64B, RP11-707M1.9, PRAMEF18, STARP1,
TRIM51EP, RFPL3S, B3GALNT2P1, PRELID3BP6, RP11-440D17.5, CTD-2132H18.5, RP11-56P9.4, GTF2F1, TRIM49D1, AC073135.2, DBR1, DEFB119, FOXR1, RP11-313I2.10, TAF4B, RP11-321E2.5, FRG2C, PRAMEF30P, RP11-63E5.1, RP11-321E2.11, PRAMEF2, ZNF679, PRAMEF27, TRIM49D2, C1DP3,
ATP5PBP3, KLF17, RP11-107P7.1, ZNF705D, ODC1, RP11-738O11.9, RP11-321E2.10, AL008723.1, CTC-360J11.6, FAM90A2P, TFIP11, PRAMEF4, RP11-72M10.5, RP11-219H23.2, RP11-440D17.1, RP11-88I21.1, RP11-313I2.7, FAM90A17, RP11-360K13.2, PRAMEF32P, TRIM64EP, ZNF705G, C1DP4, SRSF8, ATP5PBP7,
RFPL3, FAM90A10, RBMXP4, CLEC17A, PTP4A1, FAM90A23, RP11-432M8.19, USP29, RP11-351I21.7, ZNF551, ZNHIT6, ZNF214, RP11-471N19.1, AC084121.17, FRG2FP, CT476828.11, CT476828.22, ZNF735, RP11-1217F2.22, TRIM49, SPTY2D1, PRAMEF35P, RP11-432M8.3, ZIM3, EOMES,
INSM1, CTR9, RP11-72M10.8, NFYA, SSU72L6, USP17L8, RFPL4A, RP11-435F17.3, SPANXN3, RP11-1236K1.8, PHB1P11, AL031601.4, RP11-357K9.2, UBTFL7, RP11-292I17.1, RP11-432M8.12, CKBP1, BRDTP1, AC009237.4, CTC-287O8.1, FOXO1B, BECN2, AC018892.8, BHLHE22, OR2W6P,
KRT8P50, H1-6, RP11-10F11.3, ARC, FAHD2P1, DUXB, PRR20C, PRAMEF34P, RFPL4AL1, PRELID3BP7, DUSP21, PRR20A, PRR20B, PRR20D, PRR20E, CTB-14A14.2, SLC10A4, OR2B6, PSPN, FAM90A13, RP11-1195F20.7, SETP21, FBXO33, EEF1A1P36, UBTFL6,
RP11-163O19.16, MAP2K4P1, SIRT1, KLHL15, USP17L7, HMGB3P23, OXSR1, SPAG11A, RP11-456P18.2, DDIAS, SPMAP2, TRIM64DP, UBTFL1, RP11-72M10.2, MED26, AP000648.3, UBTFL5, FAM218A, TRIM36, PIGHP1, SRRT, PRAMEF31P, CCR8, RP1-102E24.6, RP11-365H23.1,
OR10H1, YTHDC1, UTS2, RP11-680E19.2, SYNJ1, NUP58P1, AVPI1, TRPC5OS, TAS2R2, RP11-432M8.16, TRIM64C, RP11-314N2.2, RP11-358N4.6, ZNF705B, RP11-404J24.1, ALG1L15P, RP1-131F15.2, CDKN2AIP, FAM90A15, TRIM60, SOX9, FAM90A9, EIF4A3, EXOSC10, RP11-72M10.7
